# Superficial siderosis of the central nervous system

Organism: Homo sapiens
Source: Enrichr library Rare Diseases AutoRIF Gene Lists
Set type: genes associated with a disease
Resource: https://amp.pharm.mssm.edu/geneshot/

Genes (34):
- C6 (complement C6)
- TTR (transthyretin)
- NSF (N-ethylmaleimide sensitive factor, vesicle fusing ATPase)
- HCK (HCK proto-oncogene, Src family tyrosine kinase)
- DERA (deoxyribose-phosphate aldolase)
- C2 (complement C2)
- FAP (fibroblast activation protein alpha)
- MAPT (microtubule associated protein tau)
- SNCA (synuclein alpha)
- PRKN (parkin RBR E3 ubiquitin protein ligase)
- SLK (STE20 like kinase)
- CAST (calpastatin)
- MPG (N-methylpurine DNA glycosylase)
- NOTO (notochord homeobox)
- APOE (apolipoprotein E)
- HFE (homeostatic iron regulator)
- GFAP (glial fibrillary acidic protein)
- MSN (moesin)
- FOS (Fos proto-oncogene, AP-1 transcription factor subunit)
- TTPA (alpha tocopherol transfer protein)
- MARCO (macrophage receptor with collagenous structure)
- HP (haptoglobin)
- HMOX1 (heme oxygenase 1)
- POLG (DNA polymerase gamma, catalytic subunit)
- CBS (cystathionine beta-synthase)
- ABRA (actin binding Rho activating protein)
- C3 (complement C3)
- GNE (glucosamine (UDP-N-acetyl)-2-epimerase/N-acetylmannosamine kinase)
- NMS (neuromedin S)
- STAR (steroidogenic acute regulatory protein)
- ELL (elongation factor for RNA polymerase II)
- NF1 (neurofibromin 1)
- ARR3 (arrestin 3)
- ABR (ABR activator of RhoGEF and GTPase)
